Disease: Gastroesophageal reflux disease
Species: Homo sapiens
Database: DisGeNET, all sources
UMLS: C0017168
Class: Disease or Syndrome

Score 0.3 or more (4):
CXCL8, PTGS2, ABAT, TAC1

Score 0.1 to 0.3 (286):
TP63, MEIS2, CHD7, AARS1, ABCA3, ADAR, SLC25A4, APOB, ARF1, ARVCF, ASCL1, ASPA, RERE, ATP12A, ATP4A, ATP6V1A, ATP7A, ATRX, KIF1A, BRAF, CACNA1A, CACNA1B, CAMK2B, CAV1, CDC6,
CHAT, CLCN4, CLTC, CCR6, COL13A1, COMT, CTBP1, CCN2, CYP2C19, DDC, DDOST, DHCR7, DNM1, DPYD, ATN1, DSP, TYMP, EEF1A2, ELN, EXT2, FBN1, FGF12, FOXG1, FLII, FLNA,
FMR1, GABRB2, GABRD, GABRG2, GLRA1, GLRB, GP1BB, GRIN2D, GRM8, GTF2I, HIVEP2, HLA-DRB1, HNRNPH2, HRAS, IRF5, KCNA2, KCNB1, AFF3, LAMA2, LBR, LETM1, LIMK1, LRP5, MAP1B, MECP2,
MID1, KMT2A, MSR1, MT-ATP6, MYO9A, NONO, NPHS1, NTRK2, OCRL, ORC1, ORC4, PAK1, PARN, PDE4B, PGM3, POLG, PPP3CA, PRKCSH, PSPH, PTPN11, PYCR1, ALDH18A1, RAB5B, RAD21, RAF1,
RET, RFC2, RPL10, RREB1, SALL1, ATXN2, SCN3A, SCN8A, SCN9A, SFTPC, SKI, SLC1A2, SLC6A3, SLC18A3, SLC25A1, SNAP25, SNRPB, SON, SOX5, SSR4, CDKL5, STXBP1, VAMP1, SYT1, MAP3K7,
TBX1, TCF4, TERC, TERT, TFAP2A, TSPYL1, HIRA, TWIST1, UFD1, SLC35A2, CLIP2, WHCR, NSD2, YWHAG, PCGF2, KAT6A, NUP214, AP3B2, SMC1A, MAD1L1, LTBP4, PPM1D, CNTNAP1, KCNAB2, ELP1,
SYNGAP1, SYNJ1, PHOX2B, BAZ1B, SMC3, SLC6A5, TRIP4, LONP1, NRXN1, TBX4, ADAMTS2, GABBR2, GTF2IRD1, SEC24C, SEMA3E, PIEZO1, KIAA0586, TECPR2, WASHC5, ARNT2, MED12, FARSB, FAM13A, GPHN, STAG1,
SLC9A6, DEAF1, ARFGEF2, RAI1, CPLX1, BTN2A1, SEC63, POLG2, PUF60, NTNG1, CNKSR2, TRAK1, IQSEC2, POGZ, ATP11A, CAMTA1, NEDD4L, SZT2, ADNP, KAT6B, PIGN, ORC6, NUP62, NIPBL, SH2B1,
PARS2, NECAP1, CNTNAP2, PHGDH, FBXL4, TBL2, CYFIP2, AFF4, CCDC22, SLC25A24, RRM2B, GEMIN4, ASCC1, MLXIPL, ACTL6B, WWOX, RTEL1, FGFRL1, EPCIP-AS1, RETREG1, MAGEL2, SAMD9, SNRK, TRMT10C, RNF125,
ANO10, SETD5, KLHL26, MAML3, PACS1, ERMARD, HDAC8, KLHL7, SMG9, TWNK, CCDC47, TBC1D24, SHROOM4, ZSWIM6, GER, SLC5A7, PRDM16, ARV1, PORCN, WNK1, MRPS34, MEG8, RHBDF2, CSPP1, UBA5,
KIAA0319L, DHDDS, STN1, SLC2A10, MCEE, ATAD1, SHANK3, DPP9, COG7, FOXP2, SLC46A1, CTHRC1, NUS1, SYT2, AMER1, TMTC3, ASXL1, ARID2, FCSK, FLCN, JMJD1C, SDK1, STAC3, EBF3, NALCN,
CHAMP1, SLC13A5, NEXMIF, HCN1, AGRN, MYMK, SFTPA1, MUC5B, SFTPA2, LINC02109, LINC02831

Score below 0.1, mostly text-mined (156):
COPD, F2RL1, ISLR2, CDX2, FUT3, IL1B, CA1, EIF6, MT-CO2, NPDC1, MTCO2P12, IL1RN, TRPV1, CYLD, ECI1, EGF, EGFR, GAST, GNB3, CCN1, KRT7, NFE2L2, SOX2, TRIM21, TAL1,
TFF3, TLR4, TNF, TP53, NR1I2, CCL26, SCLY, SLC52A1, SLCO6A1, GSTK1, MIR223, ADRB2, APOA4, ATP2A3, CCND1, SERPING1, CALR, CCK, CDX1, COL3A1, CLDN3, CLDN7, CTSW, CYP3A4, ACE,
EFNB2, ERCC2, FAP, FOXF1, FLG, FLT1, FOS, NR5A2, GABPA, GABRA6, GATA6, GIP, GRM5, GSTT2, HSPA4, HSPB1, HSPB2, HTR2A, IGF1R, IGFBP2, IL1A, IL6, IL18, JUN, KRAS,
LCN1, LEP, MDM2, MGMT, MLH1, MMP1, MMP3, MMP12, MT-CO1, NGF, NT5E, SLC67A1, P2RX7, P4HB, PIGA, PIK3CA, POU5F1, PPY, MAP2K1, MAP2K2, PTH, PTGS1, RNASE2, S100A8, SAFB,
SCNN1D, SLPI, SPARC, RO60, TFF1, TFF2, TNFRSF1A, TOP2B, TSC2, TYMS, VEGFA, XRCC1, BSND, IL18R1, HSPB3, CLDN1, SLC4A7, CLOCK, GNE, EBI3, AGR2, POSTN, NES, CPSF4, DKK1,
MCF2L2, ARL2BP, FOXP1, DKK4, REM1, CRNN, IL22, NTM, FOXP3, RASL12, IL23A, HIF1AN, BARX1, ZC3HAV1, PELI1, TRPV4, PERP, PRDM6, BEST3, ZNF569, ADAMTS17, REXO1L1P, NPNT, RBM43, MIR142,
MIR203A, MIR21, MIR29A, CAPN14, POU5F1P3, POU5F1P4
